Organism: Mus musculus
Source: CellMarker 2.0
Tissue: Spinal cord
Condition: normal

Marker genes (6):
- T (brachyury, T-box transcription factor T): review (PMID 31037131)
- Fgf17 (fibroblast growth factor 17): review (PMID 31037131)
- NKX1- 2: review (PMID 31037131)
- Cdx1 (caudal type homeobox 1): review (PMID 31037131)
- Wnt8a (WNT family member 8A): review (PMID 31037131)
- Sftpc (surfactant associated protein C): reported as SP5; review (PMID 31037131)

Cell type: Neuromesodermal progenitor (NMP), Spinal cord
Papers: Characterization and Therapeutic Application of Mesenchymal Stem Cells with Neuromesodermal Origin from Human Pluripotent Stem Cells. Theranostics 2019 (PMID 31037131)
